# mitochondrial ATP transmembrane transport

Organism: Drosophila melanogaster
Source: Gene Ontology annotations
Aspect: biological process
Evidence codes: IBA biological aspect of ancestor; IEA electronic annotation

The process in which ATP is transported across a mitochondrial membrane, into or out of the mitochondrion.

Genes annotated directly (2):
- Ant2 (Adenine nucleotide translocase 2): involved in, IEA; IBA
- sesB (stress-sensitive B): involved in, IEA; IBA

Identifier: GO:1990544
Parent terms: is a ATP transport; is a purine-containing compound transmembrane transport; is a nucleotide transmembrane transport
